Ricin B lectin domain
Homo sapiens, Harmonizome dataset InterPro Predicted Protein Domain Annotations

Link: https://www.ebi.ac.uk/interpro/entry/IPR000772
Set type: protein domain
Association: protein-protein domain associations by sequence similarity to domain signatures
Measurement: association by computational motif search

Genes (28):
- CRYBG1 (crystallin beta-gamma domain containing 1)
- CRYBG2 (crystallin beta-gamma domain containing 2)
- CRYBG3 (crystallin beta-gamma domain containing 3)
- GALNT1 (polypeptide N-acetylgalactosaminyltransferase 1)
- GALNT10 (polypeptide N-acetylgalactosaminyltransferase 10)
- GALNT11 (polypeptide N-acetylgalactosaminyltransferase 11)
- GALNT12 (polypeptide N-acetylgalactosaminyltransferase 12)
- GALNT13 (polypeptide N-acetylgalactosaminyltransferase 13)
- GALNT14 (polypeptide N-acetylgalactosaminyltransferase 14)
- GALNT15 (polypeptide N-acetylgalactosaminyltransferase 15)
- GALNT16 (polypeptide N-acetylgalactosaminyltransferase 16)
- GALNT17 (polypeptide N-acetylgalactosaminyltransferase 17)
- GALNT18 (polypeptide N-acetylgalactosaminyltransferase 18)
- GALNT2 (polypeptide N-acetylgalactosaminyltransferase 2)
- GALNT3 (polypeptide N-acetylgalactosaminyltransferase 3)
- GALNT5 (polypeptide N-acetylgalactosaminyltransferase 5)
- GALNT6 (polypeptide N-acetylgalactosaminyltransferase 6)
- GALNT7 (polypeptide N-acetylgalactosaminyltransferase 7)
- GALNT8 (polypeptide N-acetylgalactosaminyltransferase 8)
- GALNT9 (polypeptide N-acetylgalactosaminyltransferase 9)
- GALNTL6 (polypeptide N-acetylgalactosaminyltransferase like 6)
- LY75-CD302 (LY75-CD302 readthrough)
- MAB21L2 (mab-21 like 2)
- MRC1 (mannose receptor C-type 1)
- MRC2 (mannose receptor C-type 2)
- PLA2R1 (phospholipase A2 receptor 1)
- POC1B-GALNT4 (POC1B-GALNT4 readthrough)
- PRPF19 (pre-mRNA processing factor 19)
